Organism: Schizosaccharomyces pombe
Source: Gene Ontology annotations
Aspect: biological process
Evidence codes: IDA direct assay; IMP mutant phenotype

Genes annotated directly (3):
- cdc2 (cyclin-dependent protein kinase Cdk1/Cdc2): involved in, IMP (happens during mitotic G2 phase) PMID:11486016; IMP (happens during mitotic G2 phase) PMID:9436991
- pop2 (F-box/WD repeat protein Pop2): involved in, IMP PMID:9653157
- rum1 (CDK inhibitor Rum1): involved in, IDA (happens during mitotic interphase) PMID:11937031

GO term: negative regulation of mitotic DNA replication initiation
Any process that stops, prevents or reduces the frequency, rate or extent of DNA replication initiation involved in mitotic DNA replication.
Identifier: GO:1903467
Synonyms: down regulation of DNA replication initiation involved in mitotic cell cycle DNA replication; down regulation of DNA replication initiation involved in mitotic DNA replication; down-regulation of DNA replication initiation involved in mitotic cell cycle DNA replication; down-regulation of DNA replication initiation involved in mitotic DNA replication; downregulation of DNA replication initiation involved in mitotic cell cycle DNA replication; downregulation of DNA replication initiation involved in mitotic DNA replication
Parent terms: is a negative regulation of DNA-templated DNA replication initiation; is a negative regulation of mitotic cell cycle DNA replication; is a regulation of mitotic DNA replication initiation
Regulates: negatively regulates mitotic DNA replication initiation
